Gene set: Hemeralopia familial
Species: Homo sapiens
Database: Enrichr library Rare Diseases GeneRIF Gene Lists
Set type: genes associated with a disease
Resource: https://www.ncbi.nlm.nih.gov/gene/about-generif

Genes (152):
MAOB, USH1K, GRK1, MFSD8, NDP, DYRK1A, RHO, DGUOK, KCNJ13, CABP4, NR2E3, RFT1, FYCO1, MALL, CARS2, DNAJC5, CLRN1, MT-TL1, F5, CLCN7, MYOC, DIAPH1, MCDR3, CRX, DDHD2,
PEX6, DPM2, ADGRV1, ABHD12, SIRT1, NPHP1, ROBO3, MVK, GNAT1, VPS13B, SLC24A1, TULP1, MT-ND4, LAMB2, OPA1, FGFR3, COMT, TRNT1, GRM6, BEST1, RP1, PDE6B, CP, TWIST1, LMX1B,
PRPH2, DOCK7, KCNV2, FDXR, OPN1MW, GUCY2D, RDH12, DCAF17, ADAM9, CDH23, TRPM1, AIRE, LRRK2, CISD2, SRD5A3, NLRP3, TSPAN12, MIP, GNB1, FZD4, FOXC1, PITPNM3, CYP4V2, NYX, GNB3,
NOTCH3, FITM2, SLC52A2, SAG, TYR, TRPV3, SCN1A, TIMM8A, EFHC2, RPGR, GNAT2, RDH5, RPE65, NF1, SP1, CRB1, SH3PXD2B, MFN2, PCARE, MYP3, LHX2, CEP250, USH1G, IMPDH1, USH2A,
OPN1LW, MTHFR, GABRG2, SP3, CNNM4, MT-ND1, ATXN7, CHM, COL17A1, BBS7, ATF6, PRPS1, PCDH15, PRPF31, GPR179, SEMA4A, ST3GAL5, OPN1SW, PDCD10, LRP5, PRPF8, SP4, GUCA1A, SLC26A4, USH1C,
FAM161A, SCAR3, CACNA1F, AP3B2, ABCA4, CNGA3, PROM1, CRYBB1, GALT, GJA1, MMACHC, GJB2, CEP290, NOD2, TH, WHRN, LCA5, NMNAT1, CNGB3, MYO7A, WFS1, MBTPS2, PROC, PDE6C, PDZD7,
AIPL1, PAX6
